Disease: PCWH syndrome
Species: Rattus norvegicus
Database: Alliance of Genome Resources disease annotations
Description: A syndrome that is characterized by the association of the features of Waardenburg-Shah syndrome (sensorineural hearing loss, pigmentary abnormalities and Hirschsprung disease; see this term) with neurological features, including: neonatal hypotonia, intellectual deficit (of variable severity), nystagmus, progressive spasticity, ataxia and epilepsy, and has material basis in heterozygous mutation in the SRY-box 10 (SOX10) gene on chromosome 22q13.
Identifier: DOID:0090111
Synonyms: neurologic Waardenburg-Shah syndrome; PCWH; Peripheral demyelinating neuropathy-central dysmyelinating leukodystrophy-Hirschsprung disease-Waardenburg syndrome; Peripheral Demyelinating Neuropathy, Central Dysmyelination, Waardenburg Syndrome, and Hirschsprung Disease; Waardenburg-Shah syndrome, neurologic variant
Parent terms: is a Hirschsprung's disease; is a polyneuropathy; is a Nervous System Heredodegenerative Disorders; is a Waardenburg syndrome
Evidence codes: IEA electronic annotation

Associated genes (2):
- Mpz (myelin protein zero): implicated via orthology, IEA based on Mpz (Mmu)
- Sox10 (SRY-box transcription factor 10): implicated via orthology, IEA based on SOX10 (Hsa), Sox10 (Mmu); IEA based on SOX10 (Hsa)
